fructose 1,6-bisphosphate 1-phosphatase activity (GO:0042132)
Homo sapiens, miEAA, GO Annotations indirect mature

microRNAs (1):
hsa-miR-335-5p
